GOCC_CHROMATIN_SILENCING_COMPLEX
Mus musculus, MSigDB 2026.2.Mm, GO cellular component

chromatin silencing complex

Exact source: GO:0005677

Members (17):
Mphosph8, Cbx3, Ezh2, Pphln1, Eed, Sirt1, Smarca5, L3mbtl1, Baz2a, Tasor2, Rb1, Bahd1, Suv39h1, Yy1, Suz12, Rrp8, Tasor
